# NP 8

Organism: Homo sapiens
Source: Enrichr library DepMap CRISPR GeneDependency CellLines 2023
Set type: genes whose CRISPR knockout reduces the fitness of a cancer cell line
Resource: https://depmap.org/

Genes (333):
ACSL3 ADPRS ADRM1 AIFM1 ALG10B ALKBH5 ANAPC13 ANKS6 APH1A AQP7 ARF1 ARF6 ARHGAP11A ARPC2 ATG9A ATP23 ATP5ME ATP5MG ATP6V0E1 AURKAIP1 BAP1 BARD1 BAZ1B BLTP2 BRAT1
BRCA1 BRCA2 BTAF1 C17orf58 CCDC51 CCDC6 CDC42SE1 CENPF CENPX CEP63 CEP97 CHST8 CHTF18 CITED4 CIZ1 CKS2 CLPS CNOT9 CNPY2 COG2 COIL COL8A1 COX10 COX15 COX5B
COX6B1 COX6C CPNE7 CRYGD CSH2 CTAGE9 CTC1 CTDNEP1 CUL2 CYB5B CYFIP1 CYP4F11 DCAKD DERL2 DICER1 DIDO1 DMRTB1 DNAJA2 DNAJC30 DNLZ DPH1 DPH2 DPM1 DPY19L2 DSCC1
DSTN DTX2 E2F1 EAF1 EARS2 ECSIT EEFSEC EGLN1 EGR2 EIF4E2 EIF5B ELMO2 ENO1 EPC2 ERCC4 ERCC6L ERN2 ESCO2 EXOC2 EXOC4 EXOC7 EXOC8 EXT1 EXT2 EXTL3
EZH1 F3 FAF2 FAM50A FANCM FBXO42 FERMT2 FGFR1 FITM2 FZR1 GGN GLRX3 GOLGA6D GOLGA8N GPI GPX8 GSTM5 H2AC8 H2BC10 HAPLN2 HAPSTR1 HERPUD1 HES7 HJV HMGN1
HMGXB3 HNRNPA1 HNRNPA1L2 HOXB3 HOXC9 HSF1 HSPA6 HUS1 ICE2 IMMT IMPDH2 INO80E INPP5K INTS10 ITGAV ITGB5 JTB JUN JUNB KCTD10 KDM8 KDSR KIF18B KIF22 KIF2C
KLHL11 KMT2D KRT15 KRTAP19-6 KRTAP19-8 KRTAP4-8 LARP1 LARP4 LENG1 LENG8 LHX5 LLPH LMNA LMNB1 MAP3K11 MAST2 MATN1 MBTPS2 MCMBP MED10 MEMO1 METTL1 METTL15 METTL17 MFSD1
MIA3 MICOS10 MIPEP MPV17L2 MRE11 MRPL11 MRPL23 MRPL44 MRPL58 MRPL9 MRPS2 MRPS25 MRPS26 MRPS31 MRPS9 MT1G MTERF3 MTFP1 MYBL2 MZT2A NCDN NCKAP1 NCOA4 NDUFA2 NDUFA6
NDUFS2 NEK1 NPEPPS NR2C2AP NUP58 NUTM2A OR5K3 ORAI3 PC PCED1B PCNT PDCL3 PGP PHF12 PIGK PIK3CA PITRM1 PKN2 PMVK POLE3 POLE4 POLR1G PPP1R1A PRCC PRDM10
PRKAR1A PRPF39 PRPF40B PTK2 PTMS PTTG1 PYM1 RAB6A RABL2A RANBP1 RB1CC1 RBM10 RBM12 RELA RICTOR RMI2 RND1 RNF31 RPP25L RPRD1B RTTN SCG5 SCNM1 SCO2 SEC31A
SEC62 SEPHS2 SEPSECS SETD2 SETD5 SH2D2A SHLD1 SLC16A1 SLC25A28 SLC25A38 SLC25A5 SLC35B2 SLC39A10 SLC4A5 SMIM7 SNRNP48 SP1 SPAG5 SPTSSA SREK1IP1 SSX5 STARD7 STIP1 STN1 STXBP3
SUGP2 SUPT3H SURF4 SUZ12 TAF13 TAF1D TEDC2 TEN1 THRAP3 TIPRL TLN1 TMEM242 TMEM41B TMSB10 TNNT2 TNPO1 TOMM70 TOR2A TPRKB TRAPPC2L TRIM43 TRIM9 TRIR TRMT10C TSEN34
TSFM TTC19 TUBD1 TUBE1 TWF1 TXNDC17 TXNDC9 UBA6 UBE2G2 UBE2S UBE2V1 UBIAD1 UNC50 UQCRQ USE1 USP19 USP24 VCL VPS4A VPS53 VPS54 VTI1B WARS2 WDR48 WDR73
WDR83OS YEATS2 YPEL3 ZFC3H1 ZFP36L1 ZNF236 ZNF468 ZNF593
